Organism: Homo sapiens
Source: Human Phenotype Ontology gene annotations

Genes with this phenotype in their diseases (126):
- ABCA4 (ATP binding cassette subfamily A member 4): Retinitis pigmentosa (ORPHA:791, frequent)
- ADAMTS18 (ADAM metallopeptidase with thrombospondin type 1 motif 18): microcornea-myopic chorioretinal atrophy (OMIM:615458, 1/8)
- AGBL5 (AGBL carboxypeptidase 5): Retinitis pigmentosa (ORPHA:791, frequent)
- AHI1 (Abelson helper integration site 1): Retinitis pigmentosa (ORPHA:791, frequent)
- AHR (aryl hydrocarbon receptor): Retinitis pigmentosa (ORPHA:791, frequent)
- ALMS1 (ALMS1 centrosome and basal body associated protein): Alström syndrome (ORPHA:64, occasional); Severe early-childhood-onset retinal dystrophy (ORPHA:364055, occasional)
- ARHGEF18 (Rho/Rac guanine nucleotide exchange factor 18): Retinitis pigmentosa (ORPHA:791, frequent)
- ARL2BP (ARF like GTPase 2 binding protein): Retinitis pigmentosa (ORPHA:791, frequent); retinitis pigmentosa with or without situs inversus (OMIM:615434, 1/4)
- ARL3 (ARF like GTPase 3): Retinitis pigmentosa (ORPHA:791, frequent); retinitis pigmentosa 83 (OMIM:618173, 3/3)
- ARL6 (ARF like GTPase 6): Retinitis pigmentosa (ORPHA:791, frequent)
- BBS1 (Bardet-Biedl syndrome 1): Retinitis pigmentosa (ORPHA:791, frequent)
- BBS2 (Bardet-Biedl syndrome 2): Retinitis pigmentosa (ORPHA:791, frequent)
- BBS5 (Bardet-Biedl syndrome 5): Bardet-Biedl syndrome 5 (OMIM:615983, 1/2)
- BEST1 (bestrophin 1): Retinitis pigmentosa (ORPHA:791, frequent)
- CA4 (carbonic anhydrase 4): Retinitis pigmentosa (ORPHA:791, frequent)
- CABP4 (calcium binding protein 4): Severe early-childhood-onset retinal dystrophy (ORPHA:364055, occasional)
- CC2D2A (coiled-coil and C2 domain containing 2A): Retinitis pigmentosa (ORPHA:791, frequent)
- CDHR1 (cadherin related family member 1): Retinitis pigmentosa (ORPHA:791, frequent)
- CERKL (CERK like autophagy regulator): Retinitis pigmentosa (ORPHA:791, frequent)
- CFAP20 (cilia and flagella associated protein 20): Retinitis pigmentosa (ORPHA:791, frequent)
- CFAP410 (cilia and flagella associated protein 410): Retinal Dystrophy with or without Macular Staphyloma (OMIM:617547, 1/3)
- CFAP418 (cilia and flagella associated protein 418): Retinitis pigmentosa (ORPHA:791, frequent)
- CHM (CHM Rab escort protein): Choroideremia (ORPHA:180, occasional)
- CHMP4B (charged multivesicular body protein 4B): cataract 31 multiple types (OMIM:605387)
- CLN3 (CLN3 lysosomal/endosomal transmembrane protein, battenin): retinitis pigmentosa 101 (OMIM:621548, 4/13)
- CLRN1 (clarin 1): Retinitis pigmentosa (ORPHA:791, frequent)
- CNBP (CCHC-type zinc finger nucleic acid binding protein): myotonic dystrophy type 2 (OMIM:602668, 1/1); Proximal myotonic myopathy (ORPHA:606, frequent)
- CNGA1 (cyclic nucleotide gated channel subunit alpha 1): Retinitis pigmentosa (ORPHA:791, frequent)
- CNGB1 (cyclic nucleotide gated channel subunit beta 1): Retinitis pigmentosa (ORPHA:791, frequent)
- COQ8B (coenzyme Q8B): Retinitis pigmentosa (ORPHA:791, frequent)
- CRB1 (crumbs cell polarity complex component 1): Retinitis pigmentosa (ORPHA:791, frequent)
- CRX (cone-rod homeobox): Retinitis pigmentosa (ORPHA:791, frequent)
- DHDDS (dehydrodolichyl diphosphate synthase subunit): Retinitis pigmentosa (ORPHA:791, frequent)
- DHX38 (DEAH-box helicase 38): Retinitis pigmentosa (ORPHA:791, frequent)
- EYS (EGF-like photoreceptor maintenance factor): Retinitis pigmentosa (ORPHA:791, frequent); retinitis pigmentosa 25 (OMIM:602772, very rare)
- FAM161A (FAM161 centrosomal protein A): Retinitis pigmentosa (ORPHA:791, frequent)
- FAS (Fas cell surface death receptor): Vogt-Koyanagi-Harada disease (ORPHA:3437, frequent)
- FOXE3 (forkhead box E3): cataract 34 multiple types (OMIM:612968)
- FSCN2 (fascin actin-bundling protein 2, retinal): Retinitis pigmentosa (ORPHA:791, frequent)
- FSD1L (fibronectin type III and SPRY domain containing 1 like): Retinitis pigmentosa (ORPHA:791, frequent); Retinitis pigmentosa 109 (OMIM:621656, 1/3)
- GJA8 (gap junction protein alpha 8): cataract 1 multiple types (OMIM:116200)
- GUCA1B (guanylate cyclase activator 1B): Retinitis pigmentosa (ORPHA:791, frequent)
- HGSNAT (heparan-alpha-glucosaminide N-acetyltransferase): Retinitis pigmentosa (ORPHA:791, frequent)
- HKDC1 (hexokinase domain containing 1): Retinitis pigmentosa (ORPHA:791, frequent)
- HLA-DRB1 (major histocompatibility complex, class II, DR beta 1): Vogt-Koyanagi-Harada disease (ORPHA:3437, frequent)
- HYAL2 (hyaluronidase 2): Muggenthaler-Chowdhury-Chioza syndrome (OMIM:621063, 1/1)
- IDH3A (isocitrate dehydrogenase (NAD(+)) 3 catalytic subunit alpha): Retinitis pigmentosa (ORPHA:791, frequent)
- IDH3B (isocitrate dehydrogenase (NAD(+)) 3 non-catalytic subunit beta): Retinitis pigmentosa (ORPHA:791, frequent); retinitis pigmentosa 46 (OMIM:612572, 1/2)
- IFT140 (intraflagellar transport 140): Retinitis pigmentosa (ORPHA:791, frequent)
- IFT172 (intraflagellar transport 172): Retinitis pigmentosa (ORPHA:791, frequent)
- IFT43 (intraflagellar transport 43): Retinitis pigmentosa (ORPHA:791, frequent)
- IFT88 (intraflagellar transport 88): Retinitis pigmentosa (ORPHA:791, frequent)
- IMPDH1 (inosine monophosphate dehydrogenase 1): Retinitis pigmentosa (ORPHA:791, frequent); retinitis pigmentosa 10 (OMIM:180105, very rare)
- IMPG1 (interphotoreceptor matrix proteoglycan 1): Retinitis pigmentosa (ORPHA:791, frequent)
- IMPG2 (interphotoreceptor matrix proteoglycan 2): Retinitis pigmentosa (ORPHA:791, frequent); retinitis pigmentosa 56 (OMIM:613581, 4/12)
- KCNJ13 (potassium inwardly rectifying channel subfamily J member 13): Severe early-childhood-onset retinal dystrophy (ORPHA:364055, occasional)
- KIAA1549 (KIAA1549): Retinitis pigmentosa (ORPHA:791, frequent)
- KIZ (kizuna centrosomal protein): Retinitis pigmentosa (ORPHA:791, frequent)
- KLHL7 (kelch like family member 7): Retinitis pigmentosa (ORPHA:791, frequent)
- LCA5 (lebercilin LCA5): Severe early-childhood-onset retinal dystrophy (ORPHA:364055, occasional)
- LRAT (lecithin retinol acyltransferase): Retinitis pigmentosa (ORPHA:791, frequent); Severe early-childhood-onset retinal dystrophy (ORPHA:364055, occasional)
- MAK (male germ cell associated kinase): Retinitis pigmentosa (ORPHA:791, frequent)
- MERTK (MER proto-oncogene, tyrosine kinase): Retinitis pigmentosa (ORPHA:791, frequent)
- NEK2 (NIMA related kinase 2): Retinitis pigmentosa (ORPHA:791, frequent)
- NF2 (NF2, moesin-ezrin-radixin like (MERLIN) tumor suppressor): Full NF2-related schwannomatosis (ORPHA:637, frequent); NF2-related schwannomatosis (OMIM:101000, 30/48)
- NR2E3 (nuclear receptor subfamily 2 group E member 3): Retinitis pigmentosa (ORPHA:791, frequent); retinitis pigmentosa 37 (OMIM:611131, 6/14)
- NR6A1 (nuclear receptor subfamily 6 group A member 1): oculovertebral syndrome (OMIM:621277, 1/1)
- NRL (neural retina leucine zipper): Retinitis pigmentosa (ORPHA:791, frequent)
- OAT (ornithine aminotransferase): ornithine aminotransferase deficiency (OMIM:258870)
- OFD1 (OFD1 centriole and centriolar satellite protein): Retinitis pigmentosa (ORPHA:791, frequent); retinitis pigmentosa 23 (OMIM:300424, 1/2)
- OPA3 (outer mitochondrial membrane lipid metabolism regulator OPA3): Autosomal dominant optic atrophy and cataract (ORPHA:67036, occasional)
- OTX2 (orthodenticle homeobox 2): Severe early-childhood-onset retinal dystrophy (ORPHA:364055, occasional)
- PCARE (photoreceptor cilium actin regulator): Retinitis pigmentosa (ORPHA:791, frequent)
- PDE6A (phosphodiesterase 6A): Retinitis pigmentosa (ORPHA:791, frequent); retinitis pigmentosa 43 (OMIM:613810, 2/4)
- PDE6B (phosphodiesterase 6B): Retinitis pigmentosa (ORPHA:791, frequent)
- PDE6G (phosphodiesterase 6G): Retinitis pigmentosa (ORPHA:791, frequent)
- POLR3GL (RNA polymerase III subunit GL): short stature, oligodontia, dysmorphic facies, and motor delay (OMIM:619234, 1/3)
- POMGNT1 (protein O-linked mannose N-acetylglucosaminyltransferase 1 (beta 1,2-)): Retinitis pigmentosa (ORPHA:791, frequent)
- PRCD (photoreceptor disc component): Retinitis pigmentosa (ORPHA:791, frequent)
- PROM1 (prominin 1): Retinitis pigmentosa (ORPHA:791, frequent)
- PRPF3 (pre-mRNA processing factor 3): Retinitis pigmentosa (ORPHA:791, frequent)
- PRPF31 (pre-mRNA processing factor 31): Retinitis pigmentosa (ORPHA:791, frequent)
- PRPF4 (pre-mRNA splicing tri-snRNP complex factor PRPF4): Retinitis pigmentosa (ORPHA:791, frequent)
- PRPF6 (pre-mRNA processing factor 6): Retinitis pigmentosa (ORPHA:791, frequent); retinitis pigmentosa 60 (OMIM:613983, 1/2)
- PRPF8 (pre-mRNA processing factor 8): Retinitis pigmentosa (ORPHA:791, frequent)
- PRPH2 (peripherin 2): Retinitis pigmentosa (ORPHA:791, frequent); Severe early-childhood-onset retinal dystrophy (ORPHA:364055, occasional)
- PTPN22 (protein tyrosine phosphatase non-receptor type 22): Vogt-Koyanagi-Harada disease (ORPHA:3437, frequent)
- RBP3 (retinol binding protein 3): Retinitis pigmentosa (ORPHA:791, frequent); retinitis pigmentosa 66 (OMIM:615233, 2/2)
- RDH12 (retinol dehydrogenase 12): Retinitis pigmentosa (ORPHA:791, frequent)
- REEP6 (receptor accessory protein 6): Retinitis pigmentosa (ORPHA:791, frequent); retinitis pigmentosa 77 (OMIM:617304, 3/5)
- RGR (retinal G protein coupled receptor): Retinitis pigmentosa (ORPHA:791, frequent)
- RHO (rhodopsin): Retinitis pigmentosa (ORPHA:791, frequent)
- RLBP1 (retinaldehyde binding protein 1): Retinitis pigmentosa (ORPHA:791, frequent)
- RNU4-2 (RNA, U4 small nuclear 2): Retinitis pigmentosa (ORPHA:791, frequent)
- RNU6-1 (RNA, U6 small nuclear 1): Retinitis pigmentosa (ORPHA:791, frequent)
- RNU6-2 (RNA, U6 small nuclear 2): Retinitis pigmentosa (ORPHA:791, frequent)
- RNU6-8 (RNA, U6 small nuclear 8): Retinitis pigmentosa (ORPHA:791, frequent)
- RNU6-9 (RNA, U6 small nuclear 9): Retinitis pigmentosa (ORPHA:791, frequent)
- ROM1 (retinal outer segment membrane protein 1): Retinitis pigmentosa (ORPHA:791, frequent)
- RP1 (RP1 axonemal microtubule associated): Retinitis pigmentosa (ORPHA:791, frequent)
- RP1L1 (RP1 like 1): Retinitis pigmentosa (ORPHA:791, frequent)
- RP2 (RP2 activator of ARL3 GTPase): Retinitis pigmentosa (ORPHA:791, frequent)
- RP9 (RP9 pre-mRNA splicing factor): Retinitis pigmentosa (ORPHA:791, frequent)
- RPE65 (retinoid isomerohydrolase RPE65): Retinitis pigmentosa (ORPHA:791, frequent); Severe early-childhood-onset retinal dystrophy (ORPHA:364055, occasional)
- RPGR (retinitis pigmentosa GTPase regulator): Retinitis pigmentosa (ORPHA:791, frequent)
- RPGRIP1 (RPGR interacting protein 1): Leber congenital amaurosis 6 (OMIM:613826, 2/10); cone-rod dystrophy 13 (OMIM:608194, 6/13)
- SAG (S-antigen visual arrestin): Retinitis pigmentosa (ORPHA:791, frequent)
- SAXO6 (stabilizer of axonemal microtubules 6): Retinitis pigmentosa (ORPHA:791, frequent)
- SCAPER (S-phase cyclin A associated protein in the ER): Retinitis pigmentosa (ORPHA:791, frequent); intellectual developmental disorder and retinitis pigmentosa; IDDRP (OMIM:618195, 1/4)
- SEMA4A (semaphorin 4A): Retinitis pigmentosa (ORPHA:791, frequent)
- SLC7A14 (solute carrier family 7 member 14): Retinitis pigmentosa (ORPHA:791, frequent)
- SNRNP200 (small nuclear ribonucleoprotein U5 subunit 200): Retinitis pigmentosa (ORPHA:791, frequent)
- SPATA7 (spermatogenesis associated 7): Retinitis pigmentosa (ORPHA:791, frequent); Severe early-childhood-onset retinal dystrophy (ORPHA:364055, occasional)
- SPRTN (SprT-like N-terminal domain): progeroid features-hepatocellular carcinoma predisposition syndrome (OMIM:616200)
- TMEM216 (transmembrane protein 216): Retinitis pigmentosa (ORPHA:791, frequent)
- TONSL (tonsoku like, DNA repair protein): spondyloepimetaphyseal dysplasia, sponastrime type (OMIM:271510)
- TOPORS (TOP1 binding arginine/serine rich protein, E3 ubiquitin ligase): Retinitis pigmentosa (ORPHA:791, frequent)
- TTC8 (tetratricopeptide repeat domain 8): Retinitis pigmentosa (ORPHA:791, frequent)
- TUB (TUB bipartite transcription factor): Retinitis pigmentosa (ORPHA:791, frequent)
- TULP1 (TUB like protein 1): retinitis pigmentosa 14 (OMIM:600132, 5/5); Retinitis pigmentosa (ORPHA:791, frequent); Leber congenital amaurosis 15 (OMIM:613843, 3/7)
- UBAP1L (ubiquitin associated protein 1 like): Zeitz-Han retinal dystrophy (OMIM:621558, 2/2)
- UNC45B (unc-45 myosin chaperone B): cataract 43 (OMIM:616279, 9/9)
- USH2A (usherin): Retinitis pigmentosa (ORPHA:791, frequent)
- XYLT2 (xylosyltransferase 2): spondylo-ocular syndrome (OMIM:605822, 1/2)
- ZNF408 (zinc finger protein 408): Retinitis pigmentosa (ORPHA:791, frequent); retinitis pigmentosa 72 (OMIM:616469, 3/3)
- ZNF513 (zinc finger protein 513): Retinitis pigmentosa (ORPHA:791, frequent)

Phenotype: Posterior subcapsular cataract
A type of cataract affecting the posterior pole of lens immediately adjacent to ('beneath') the Lens capsule.
Identifier: HP:0007787
Synonyms: Posterior subcapsular opacities of the lens
Parent terms: is a Subcapsular cataract
Child terms with annotated genes: Iridescent posterior subcapsular cataract (1); Juvenile posterior subcapsular lenticular opacities (1)
